# developmental and epileptic encephalopathy 97

Organism: Drosophila melanogaster
Source: Alliance of Genome Resources disease annotations
Evidence codes: IEA electronic annotation

A developmental and epileptic encephalopathy characterized by onset of seizures in the first months of life that has material basis in heterozygous mutation in the CELF2 gene on chromosome 10p14.

Associated genes (2):
- bru1 (bruno 1): implicated via orthology, IEA based on CELF2 (Hsa)
- bru2 (bruno 2): implicated via orthology, IEA based on CELF2 (Hsa)

Identifier: DOID:0070383
Synonyms: DEE97; early infantile epileptic encephalopathy 97
Parent terms: is a autosomal dominant disease; is a developmental and epileptic encephalopathy
